X-linked intellectual disability-cerebellar hypoplasia-spondylo-epiphyseal dysplasia syndrome
Homo sapiens, GenCC gene-disease validity submissions

Identifier: MONDO:0018724

Genes (1):
- RPL10 (ribosomal protein L10): supportive (x-linked, Orphanet) PMID:26290468
